Lepilemur seali: curated Gene Ontology annotations
Source: UniProt-GOA
Evidence codes: ISS sequence or structural similarity

mitochondrial inner membrane (cellular component, GO:0005743)
- MT-ND4L (NADH-ubiquinone oxidoreductase chain 4L): located in, ISS

respiratory chain complex I (cellular component, GO:0045271)
- MT-ND4L: part of, ISS

NADH dehydrogenase (ubiquinone) activity (molecular function, GO:0008137)
- MT-ND4L: enables, ISS
